Organism: Caenorhabditis elegans
Source: TFLink, small- and large-scale evidence

Targets (232):
vps-25, mboa-7, mrck-1, smg-2, npp-8, cal-5, sir-2.2, nmad-1, drap-1, eor-2, egg-5, ceh-30, mocs-1, ears-2, clec-53, gly-13, fbxc-44, flh-3, vps-45, nhr-40, tmbi-4, rnf-121, memb-1, ptrn-1, rpl-11.2,
ivns-1, his-2, vang-1, atad-3, pkn-1, cgef-1, pbrm-1, mdt-6, mob-3, snr-4, ccdc-47, cyn-8, sms-2, cnnm-2, mrps-28, rgs-9, ceh-39, toca-1, atf-6, lgl-1, ima-1, dsh-1, tir-1, adm-2, gly-12,
sas-5, pck-2, uba-5, sym-3, pqn-51, cogc-2, ceh-21, dnj-5, nduf-2.2, mrp-5, dnj-14, plrg-1, pat-9, asns-2, nhr-48, unc-70, pix-1, act-3, math-33, spd-5, snf-12, lpr-3, attf-5, mrpl-23, idhg-1,
nhl-2, epn-1, cutl-21, sre-23, daf-3, nspc-17, sec-15, col-111, col-185, acr-2, ift-81, ife-4, trpp-9, set-4, git-1, pek-1, gfi-3, syd-2, spe-48, slt-1, chup-1, unc-73, rab-6.2, cest-16, scc-2,
pygl-1, rtfo-1, dhhc-14, his-4, panl-3, fust-1, lsd-1, rbm-3.1, dhhc-10, srz-42, tag-340, mtcu-2, mans-3, abu-12, ins-39, srv-21, pde-6, cav-1, selt-1.1, his-3, rpl-7A, alg-1, hst-6, pvf-1, ndx-6,
sdc-1, nrde-2, tom-1, sdha-1, rpl-35, arf-6, nkat-3, tbb-4, erfa-3, suca-1, tlk-1, rund-1, set-21, atx-2, dpy-23, fbxb-58, rei-2, hmg-1.2, zfp-1, haf-6, nurf-1, mct-6, apa-2, igcm-1, stau-1,
egl-30, ife-3, rae-1, act-1, got-2.2, mxl-3, klp-18, znf-207, disl-2, serp-1.1, sor-3, ran-3, nas-10, ags-3, dhs-25, rpl-15, spat-3, ttr-6, larp-1, mtss-1, asp-4, inx-2, aak-2, rgs-10, mdl-1,
spcs-3, gsa-1, mig-22, eef-1A.1, oga-1, mek-1, cox-5B, rga-8, mlcd-1, ech-2, ntl-2.1, tbx-32, hpk-1, ced-8, lin-59, chd-7, nfya-1, dhhc-9, rbc-1, gob-1, sym-4, his-1, ucr-2.1, pxf-1, ubc-12,
pdhk-2, phf-34, miz-1, gcc-1, piit-1, smcl-1, dlc-1, tasp-1, sucl-1, gcy-33, sec-22, sdn-1, wip-1, atg-18, unc-115, set-6, rbm-3.2, ldb-1, npp-6, vha-20, cebp-1, cdc-48.1, glit-1, mig-2, unc-85,
ajm-1, dvc-1, kcc-2, sav-1, wrt-3, hach-1, snrp-40.1

Transcription factor: mix-1 (Mitotic chromosome and X-chromosome-associated protein mix-1)
